Organism: Homo sapiens
Source: GeneSigDB
Tissue: Lymphoma
Study organism: Human
Platform: Affymetrix human genome U133 (HG-U133A and HG-133B)
Source paper: PMID 12946996, Table41

Genes (21):
- CCL17 (C-C motif chemokine ligand 17)
- CCL2 (C-C motif chemokine ligand 2)
- CCL20 (C-C motif chemokine ligand 20)
- CCL3 (C-C motif chemokine ligand 3)
- CCL4 (C-C motif chemokine ligand 4)
- CCL5 (C-C motif chemokine ligand 5)
- CCR1 (C-C motif chemokine receptor 1)
- CCR2 (C-C motif chemokine receptor 2)
- CCR5 (C-C motif chemokine receptor 5)
- CCR6 (C-C motif chemokine receptor 6)
- CX3CR1 (C-X3-C motif chemokine receptor 1)
- CXCL11 (C-X-C motif chemokine ligand 11)
- CXCL13 (C-X-C motif chemokine ligand 13)
- CXCL2 (C-X-C motif chemokine ligand 2)
- CXCL5 (C-X-C motif chemokine ligand 5)
- CXCL9 (C-X-C motif chemokine ligand 9)
- CXCR3 (C-X-C motif chemokine receptor 3)
- CXCR4 (C-X-C motif chemokine receptor 4)
- CXCR6 (C-X-C motif chemokine receptor 6)
- XCL1 (X-C motif chemokine ligand 1)
- XCL2 (X-C motif chemokine ligand 2)

Signature: Lymphoma_Kaminski03_28genes
Table 4. Differential expression of chemokine and chemokine receptor genes in UCB versus AB CD4+ T cells Criteria for inclusion were as follows: at least one present (P) call and FC >/= 2 and change call is not equal to no change (NC). A positive number indicates higher expression in UCB than AB; a negative number (*)  lower expression in UCB than AB; -  the gene did not meet inclusion criteria at that time point; and genes with multiple results indicate multiple probe sets for that gene on the microarray.
